negative regulation of mitochondrial RNA catabolic process
Rattus norvegicus, Gene Ontology annotations

Any process that stops, prevents, or reduces the frequency, rate or extent of the chemical reactions and pathways involving catabolism in the mitochondrion of RNA transcribed from the mitochondrial genome.

Identifier: GO:0000961
Parent terms: is a regulation of mitochondrial RNA catabolic process; is a negative regulation of RNA catabolic process
Regulates: negatively regulates mitochondrial RNA catabolic process
Child terms with annotated genes: negative regulation of mitochondrial mRNA catabolic process (2)
Aspect: biological process
Evidence codes: IEA electronic annotation; ISO sequence orthology

Genes annotated directly (2):
- Lrpprc (leucine-rich pentatricopeptide repeat containing): acts upstream of or within, ISO | involved in, IEA
- Slirp (SRA stem-loop interacting RNA binding protein): acts upstream of or within, ISO
